Organism: Nakaseomyces glabratus CBS 138
Source: Gene Ontology annotations
Aspect: molecular function
Evidence codes: IEA electronic annotation

Genes annotated directly (1):
- CAGL0K11572g: enables, IEA

GO term: Hsp90 protein binding
Binding to Hsp90 proteins, any of a group of heat shock proteins around 90kDa in size.
Identifier: GO:0051879
Synonyms: Hsp90 binding; Hsp90 class protein binding
Parent terms: is a heat shock protein binding
